# GO0006642 triglyceride mobilization

Organism: Mus musculus
Source: miEAA, miRWalk GO mature

microRNAs (14):
mmu-miR-122-5p mmu-miR-149-5p mmu-miR-155-5p mmu-miR-15a-5p mmu-miR-195a-5p mmu-miR-199a-5p mmu-miR-24-3p mmu-miR-301b-3p mmu-miR-34a-5p mmu-miR-425-5p mmu-miR-449a-5p mmu-miR-7b-5p mmu-miR-9-5p mmu-miR-93-5p
